Organism: Homo sapiens
Source: Harmonizome dataset GAD Gene-Disease Associations
Set type: disease
Association: gene-disease associations curated from genetic association studies
Measurement: genetic association by data aggregation from genome-wide association and other genetic association studies

Genes (15):
- LIPC (lipase C, hepatic type)
- ATP2B2 (ATPase plasma membrane Ca2+ transporting 2)
- IYD (iodotyrosine deiodinase)
- FGF12 (fibroblast growth factor 12)
- ACADL (acyl-CoA dehydrogenase long chain)
- RBFOX1 (RNA binding fox-1 homolog 1)
- GPC5 (glypican 5)
- PRKN (parkin RBR E3 ubiquitin protein ligase)
- ANKRD30A (ankyrin repeat domain 30A)
- ACADS (acyl-CoA dehydrogenase short chain)
- FADS1 (fatty acid desaturase 1)
- SV2B (synaptic vesicle glycoprotein 2B)
- ETFDH (electron transfer flavoprotein dehydrogenase)
- PLEK (pleckstrin)
- ACADM (acyl-CoA dehydrogenase medium chain)

Gene set: serum metabolites
disease cluster belonging to disease group metabolic (Genetic Association Database)
